female pregnancy
Macaca mulatta, Gene Ontology annotations

The set of physiological processes that allow an embryo or foetus to develop within the body of a female animal. It covers the time from fertilization of a female ovum by a male spermatozoon until birth.

Identifier: GO:0007565
Synonyms: gestation
Parent terms: is a multi-organism reproductive process; is a multi-multicellular organism process
Child terms with annotated genes: embryo implantation (10); maternal process involved in female pregnancy (12); embryonic process involved in female pregnancy (2)
Aspect: biological process
Evidence codes: IBA biological aspect of ancestor; IEA electronic annotation; ISS sequence or structural similarity

Genes annotated directly (2):
- HPGD (15-hydroxyprostaglandin dehydrogenase): involved in, IBA; IEA; ISS
- PRL (prolactin): involved in, IBA

Genes annotated directly: involved in, IEA (7):
- CORIN (corin, serine peptidase)
- CRH (corticotropin releasing hormone)
- CRHBP (corticotropin releasing hormone binding protein)
- ENDOU (endonuclease, poly(U) specific)
- MAGED2 (MAGE family member D2)
- MMP2 (matrix metallopeptidase 2)
- NPPA (natriuretic peptide A)

Further genes annotated to more specific terms (21):
- CALCA (calcitonin related polypeptide alpha)
- SOD1 (superoxide dismutase 1)
- PARP2 (poly(ADP-ribose) polymerase 2)
- TGFBR1 (transforming growth factor beta receptor 1)
- TLE6 (TLE family member 6, subcortical maternal complex member)
- TPPP3 (tubulin polymerization promoting protein family member 3)
- LOC698056 (DDB1- and CUL4-associated factor 13)
- GHSR (growth hormone secretagogue receptor)
- PCSK5 (proprotein convertase subtilisin/kexin type 5)
- DCAF13 (DDB1 and CUL4 associated factor 13)
- CSMD1 (CUB and Sushi multiple domains 1)
- PTN (pleiotrophin)
- VDR (vitamin D receptor)
- EMP2 (epithelial membrane protein 2)
- TMED2 (transmembrane p24 trafficking protein 2)
- SMAD2 (SMAD family member 2)
- FUT7 (fucosyltransferase 7)
- SMAD3 (SMAD family member 3)
- NDRG3 (NDRG family member 3)
- STOX2 (storkhead box 2)
- HAVCR2 (hepatitis A virus cellular receptor 2)
